# pronephric nephron development (GO:0039019)

Organism: Danio rerio
Source: FishEnrichr library GO Biological Process GeneRIF
Set type: genes linked to the term through PubMed papers that mention both

Genes (13):
- cdc42 (cell division cycle 42)
- epcam (epithelial cell adhesion molecule)
- fat1a (FAT atypical cadherin 1a)
- irx1b (iroquois homeobox 1b)
- mecom (MDS1 and EVI1 complex locus)
- mnx2b (motor neuron and pancreas homeobox 2b)
- notch1a (notch receptor 1a)
- nphs1 (NPHS1 adhesion molecule, nephrin)
- osr1 (odd-skipped related transcription factor 1)
- rac1a (Rac family small GTPase 1a)
- sim1a (SIM bHLH transcription factor 1a)
- vhl (von Hippel-Lindau tumor suppressor)
- wt1a (WT1 transcription factor a)
